RPS2
Homo sapiens, Enrichr library huMAP

Set type: proteins that physically interact with the named protein or belong to its complex
Resource: http://proteincomplexes.org/

Genes (123):
- ATP5F1A (ATP synthase F1 subunit alpha)
- ATP5F1C (ATP synthase F1 subunit gamma)
- BTF3 (basic transcription factor 3)
- BYSL (bystin like)
- CALR (calreticulin)
- CANX (calnexin)
- DDX47 (DEAD-box helicase 47)
- DIMT1 (DIM1 rRNA methyltransferase and ribosome maturation factor)
- EBNA1BP2 (EBNA1 binding protein 2)
- EEF1A1 (eukaryotic translation elongation factor 1 alpha 1)
- EEF1B2 (eukaryotic translation elongation factor 1 beta 2)
- EEF1G (eukaryotic translation elongation factor 1 gamma)
- EEF2 (eukaryotic translation elongation factor 2)
- EIF2S1 (eukaryotic translation initiation factor 2 subunit alpha)
- EIF3B (eukaryotic translation initiation factor 3 subunit B)
- FAU (FAU ubiquitin like and ribosomal protein S30 fusion)
- G3BP1 (G3BP stress granule assembly factor 1)
- G3BP2 (G3BP stress granule assembly factor 2)
- H1-3 (H1.3 linker histone, cluster member)
- H1-5 (H1.5 linker histone, cluster member)
- HNRNPC (heterogeneous nuclear ribonucleoprotein C)
- HNRNPU (heterogeneous nuclear ribonucleoprotein U)
- IGF2BP1 (insulin like growth factor 2 mRNA binding protein 1)
- MEPCE (methylphosphate capping enzyme)
- MPG (N-methylpurine DNA glycosylase)
- MTHFD1 (methylenetetrahydrofolate dehydrogenase, cyclohydrolase and formyltetrahydrofolate synthetase 1)
- MTHFD1L (methylenetetrahydrofolate dehydrogenase (NADP+ dependent) 1 like)
- MYH7B (myosin heavy chain 7B)
- NAP1L1 (nucleosome assembly protein 1 like 1)
- NAT10 (N-acetyltransferase 10)
- NOL6 (nucleolar protein 6)
- NOP10 (NOP10 ribonucleoprotein)
- NOP58 (NOP58 ribonucleoprotein)
- NPM1 (nucleophosmin 1)
- NSUN2 (NOP2/Sun RNA methyltransferase 2)
- NUCLEOLIN (nucleolin multifunctional protein)
- PA2G4 (proliferation-associated 2G4)
- PABPC1 (poly(A) binding protein cytoplasmic 1)
- PWP1 (PWP1 homolog, endonuclein)
- RACK1 (receptor for activated C kinase 1)
- RIOX2 (ribosomal oxygenase 2)
- RPL10 (ribosomal protein L10)
- RPL10A (ribosomal protein L10a)
- RPL10L (ribosomal protein L10 like)
- RPL11 (ribosomal protein L11)
- RPL12 (ribosomal protein L12)
- RPL13 (ribosomal protein L13)
- RPL13A (ribosomal protein L13a)
- RPL14 (ribosomal protein L14)
- RPL15 (ribosomal protein L15)
- RPL18 (ribosomal protein L18)
- RPL18A (ribosomal protein L18a)
- RPL19 (ribosomal protein L19)
- RPL21 (ribosomal protein L21)
- RPL22 (ribosomal protein L22)
- RPL23 (ribosomal protein L23)
- RPL23A (ribosomal protein L23a)
- RPL24 (ribosomal protein L24)
- RPL26 (ribosomal protein L26)
- RPL27 (ribosomal protein L27)
- RPL27A (ribosomal protein L27a)
- RPL3 (ribosomal protein L3)
- RPL30 (ribosomal protein L30)
- RPL31 (ribosomal protein L31)
- RPL32 (ribosomal protein L32)
- RPL34 (ribosomal protein L34)
- RPL35 (ribosomal protein L35)
- RPL35A (ribosomal protein L35a)
- RPL36 (ribosomal protein L36)
- RPL36AL (ribosomal protein L36a like)
- RPL37A (ribosomal protein L37a)
- RPL38 (ribosomal protein L38)
- RPL39 (ribosomal protein L39)
- RPL3L (ribosomal protein L3 like)
- RPL4 (ribosomal protein L4)
- RPL6 (ribosomal protein L6)
- RPL7 (ribosomal protein L7)
- RPL7A (ribosomal protein L7a)
- RPL8 (ribosomal protein L8)
- RPL9 (ribosomal protein L9)
- RPLP0 (ribosomal protein lateral stalk subunit P0)
- RPLP1 (ribosomal protein lateral stalk subunit P1)
- RPLP2 (ribosomal protein lateral stalk subunit P2)
- RPS10 (ribosomal protein S10)
- RPS11 (ribosomal protein S11)
- RPS12 (ribosomal protein S12)
- RPS13 (ribosomal protein S13)
- RPS14 (ribosomal protein S14)
- RPS15 (ribosomal protein S15)
- RPS15A (ribosomal protein S15a)
- RPS16 (ribosomal protein S16)
- RPS17 (ribosomal protein S17)
- RPS18 (ribosomal protein S18)
- RPS19 (ribosomal protein S19)
- RPS20 (ribosomal protein S20)
- RPS21 (ribosomal protein S21)
- RPS23 (ribosomal protein S23)
- RPS25 (ribosomal protein S25)
- RPS26 (ribosomal protein S26)
- RPS27 (ribosomal protein S27)
- RPS27A (ribosomal protein S27a)
- RPS29 (ribosomal protein S29)
- RPS3 (ribosomal protein S3)
- RPS3A (ribosomal protein S3A)
- RPS4X (ribosomal protein S4 X-linked)
- RPS5 (ribosomal protein S5)
- RPS6 (ribosomal protein S6)
- RPS7 (ribosomal protein S7)
- RPS8 (ribosomal protein S8)
- RPS9 (ribosomal protein S9)
- RPSA (ribosomal protein SA)
- RRBP1 (ribosome binding protein 1)
- SERBP1 (SERPINE1 mRNA binding protein 1)
- SKIC3 (SKI3 subunit of superkiller complex)
- SLC25A5 (solute carrier family 25 member 5)
- SND1 (staphylococcal nuclease and tudor domain containing 1)
- SRP14 (signal recognition particle 14)
- SRPK1 (SRSF protein kinase 1)
- TSR1 (TSR1 ribosome maturation factor)
- TUFM (Tu translation elongation factor, mitochondrial)
- UBA52 (ubiquitin A-52 residue ribosomal protein fusion product 1)
- YBX1 (Y-box binding protein 1)
- ZNF622 (zinc finger protein 622)
